Set: srebp1
Species: Homo sapiens
Database: Harmonizome dataset GeneRIF Biological Term Annotations
Set type: biological term
Association: gene-biological term associations from literature-supported statements describing functions of genes
Measurement: association by literature curation

Genes (48):
MEF2C, LMNA, HMOX1, CCNB1, FGF7, DGKQ, HCFC1, HSD17B12, PIK3CA, ZBTB7A, CYP17A1, SREBF1, SIRT1, NR1H3, FADS1, IDH1, PPP2CA, AR, PLAU, SP1, MYOD1, CASP2, ACLY, KLF5, HNF4A,
CYP8B1, MIR185, FASN, INSIG1, PTGS2, LRP1, NR5A1, PIK3R3, CEBPA, B2M, NFYA, PPARGC1B, PPARG, DDIT3, CDK1, MIR342, EIF2AK3, DNAJC3, MYOG, MIR33B, SREBF2, AKT1, PPRC1
